Transcription factor: MESP2 (mesoderm posterior bHLH transcription factor 2)
Species: Homo sapiens
Database: ChEA3 tissue library, fibroblast
Content: genes co-expressed with the factor in samples of this tissue

Co-expressed genes (300):
TNRC18P3 PRAMEF33 TGM6 AC060834.2 NLRP4 SPATA31D1 AC026271.5 AC008694.3 RP11-191L9.5 U40455.1 TRAF6P1 PROP1 DUSP8P2 R3HDM2P2 ACTR3BP6 LLNLF-136C3.1 OR52E3P RP11-290L1.6 REXO1L8P MTND4P20 RP5-837O21.2 OR4G11P RP11-159K7.1 PLEKHG7 GSTA10P
IL13 RP1-142F18.2 SLC25A6P1 ENPP7 GPR45 AC019178.3 RP11-1223D19.5 GAPDHP52 VN1R87P LHFPL3 FAM197Y8 THAP12P6 KLK12 DUX4L9 RS1 POU4F2 RFX6 TMEM252 RP11-417L14.1 FGFBP2 CCDC179 ANGPT4 CLEC6A SLC22A7 RP11-333A23.2
MED15P6 DPPA5 MEIOSIN OR7E37P HAO2 WDR87 NF1P7 FIGNL2 SLC16A11 GABRA1 UCP3 DLX5 GIMAP4 PNCK SLC6A10P C1orf87 DUX4 DUSP8P1 CLEC12B RP11-15K19.2 NR1H4 TUBAL3 SNX18P12 SUCLG2P4 RP11-885B4.2
NRG2 VSIG8 OAZ3 CYP1D1P TMCO5B FOXI2 AC009487.6 RPL23AP35 PHACTR3 SH2D7 OTOA KRTAP4-16 MTCO1P24 PCDH8P1 GDF5-AS1 UPP2 AC026369.1 RBBP8P1 HS3ST4 EXOC3L4 NOXRED1 RP11-350E12.5 PAH PRODH2 RD3
RP4-791K14.2 RP1-296G17.3 GARIN1B RP11-448K10.1 ATP13A4 KLRK1 ASIC4 SACK1B RP11-344G13.2 SAP18P2 FZD10 FASLG SPDYE7P AFF2 FAM124B SNTN DGAT2 ANKRD34A UCN3 AC112198.1 MYO16 VSX1 GAD2 LMNTD1 STAR
RP11-252A24.2 PHB1P9 EPHA6 ST13P13 TNFRSF17 ARHGAP30 DNAJB13 DPEP3 IFNL3P1 RP11-54D18.2 CSKMT SETP22 DYDC2 AC096664.1 RLIMP2 BSN C19orf67 SACK1H RP13-608F4.5 RP11-333E13.4 DLX3 FAM120A2P OR7E148P ADAMTS18 PURG
BPIFB1 GDF7 TAF1D RP11-329N22.2 PKHD1L1 USH2A MOBP PROCA1 NTNG2 SRARP ANKRD20A9P PCBD2 HTRA4 UBE3AP2 SEZ6L FLRT1 RP11-624J6.2 PCYT1B EMCN NAA11 NKD2 RND1 SLC12A1 RP11-193H5.8 ABC13-47656900H15.1
TCAM1P CD22 CDC42P6 MUC6 LMOD2 NPFFR1 CHRD GABRA3 ARK2C TBC1D10C ANXA13 SH3GL1P2 ITPRID1 LMX1B NUGGC MAFA AICDA INGX TMPRSS13 FUT2 RP5-928E24.4 HS3ST2 ABC7-42418200C9.1 ABCB5 TCEANC
ADRB3 TRMT9B CCL16 KLF15 UBE2HP1 MTND4P14 NRBF2P3 ASPA POU3F3 SLC16A10 AC004019.10 CTSW BOLA2B SHISA9 OLA1P2 AC131263.1 TMPRSS11B PPIAL4G TSPAN32 RAD21L1 PROSER3 INO80C SLITRK2 PSD4 NANOGP1
TMEM107 TTC22 TMC2 RIPPLY3 MAS1 RP11-586D19.1 SKOR2 LRFN1 RPLP0P2 ADPRHL1 AC008686.1 ZNF837 NECTIN4-AS1 GSTO2 AP1S3 VAV1 SENP2 C16orf95 MIR9-1HG C8orf34 CD180 KB-1980E6.2 SOX7 GPR157 RENBP
AC004824.1 AC004824.2 GPR4 TAS2R4 ADAM28 TBR1 ANKRD20A18P ERLIN2 IQCN MDGA2 AC083899.1 SPMIP8 GOLGA2P11 CSPG5 MRO LDLRAD4 GS1-309P15.4 NOVA1 MEIG1 CFAP70 UGT1A1 SDK2 CCDC170 TDRD12 FSD2
ITGAX PSPN FANCD2OS PLB1 DAPK2 BNIP3P37 CACNB4 CCR6 EFCAB12 AC008759.1 VXN AC090154.1 NEK8 TRAF3IP3 SLC24A4 RINL PFN4 RP11-638L3.4 SKIDA1 ATP8A2 RASGEF1B RAB26 PPP1R9A DPF1 CDH8
